DET1 (Homo sapiens): relations recorded in MSigDB transcription factor motif sets

DET1 has its expression controlled by EGR1; EGR2; EGR3; MAZ; PAX5; SP1; SP3.